microRNA set: endopeptidase regulator activity (GO:0061135)
Species: Homo sapiens
Database: miEAA, GO Annotations indirect mature

microRNAs (15):
hsa-miR-320a-3p, hsa-miR-320b, hsa-miR-4644, hsa-miR-4722-5p, hsa-miR-218-1-3p, hsa-miR-4429, hsa-miR-19b-3p, hsa-miR-320d, hsa-miR-4768-3p, hsa-miR-320e, hsa-miR-6089, hsa-miR-6721-5p, hsa-miR-485-5p, hsa-miR-7112-5p, hsa-miR-320c
